Ovarian Infertility Genes(Mus musculus)
Mus musculus (genes given as human orthologs), Harmonizome dataset WikiPathways Pathways 2014

Link: http://www.wikipathways.org/instance/WP273_r71724
Set type: pathway

Genes (31):
- SMAD3 (SMAD family member 3)
- MSH5 (mutS homolog 5)
- CCND2 (cyclin D2)
- PTGER2 (prostaglandin E receptor 2)
- NR5A1 (nuclear receptor subfamily 5 group A member 1)
- ATM (ATM serine/threonine kinase)
- NCOR1 (nuclear receptor corepressor 1)
- DMC1 (DNA meiotic recombinase 1)
- INHA (inhibin subunit alpha)
- LHCGR (luteinizing hormone/choriogonadotropin receptor)
- SMPD1 (sphingomyelin phosphodiesterase 1)
- CYP19A1 (cytochrome P450 family 19 subfamily A member 1)
- TBP (TATA-box binding protein)
- ZP2 (zona pellucida glycoprotein 2)
- GJA4 (gap junction protein alpha 4)
- ZP3 (zona pellucida glycoprotein 3)
- BMPR1B (bone morphogenetic protein receptor type 1B)
- CEBPB (CCAAT enhancer binding protein beta)
- FSHR (follicle stimulating hormone receptor)
- ESR2 (estrogen receptor 2)
- GDF9 (growth differentiation factor 9)
- SYNE2 (spectrin repeat containing nuclear envelope protein 2)
- VDR (vitamin D receptor)
- MLH1 (mutL homolog 1)
- CDK4 (cyclin dependent kinase 4)
- EGR1 (early growth response 1)
- PRLR (prolactin receptor)
- NRIP1 (nuclear receptor interacting protein 1)
- CDKN1B (cyclin dependent kinase inhibitor 1B)
- PGR (progesterone receptor)
- DAZ2 (deleted in azoospermia 2)
